Curated Gene Ontology annotations of one organism
Evidence codes: EXP inferred from experiment; ISS sequence or structural similarity

ATP hydrolysis activity (molecular function, GO:0016887)
- P14336 (Genome polyprotein): enables, EXP PMID:35987382

ribonucleoside triphosphate phosphatase activity (molecular function, GO:0017111)
- P14336: enables, EXP PMID:35987382

extracellular region (cellular component, GO:0005576)
- P14336: located in, ISS

host cell cytoplasm (cellular component, GO:0030430)
- P14336: located in, ISS

host cell endoplasmic reticulum membrane (cellular component, GO:0044167)
- P14336: located in, ISS

host cell nucleus (cellular component, GO:0042025)
- P14336: located in, ISS

virion membrane (cellular component, GO:0055036)
- P14336: located in, EXP PMID:32484292; located in, EXP PMID:38959313; located in, ISS

Organism: Tick-borne encephalitis virus (WESTERN SUBTYPE)
